cardiomyopathy, dilated
Homo sapiens, Enrichr library OMIM Disease

Set type: genes associated with a disease
Resource: http://www.omim.org/downloads

Genes (32):
ABCC9, DSP, TAFAZZIN, SGCD, CMD1B, TMPO, MYH7, TPM1, MYBPC3, CMD1H, CMD1K, TNNC1, PLN, CMD1F, TNNI3, FKTN, DES, PSEN2, CMD1Q, ACTC1, DMD, TTN, PSEN1, CSRP3, VCL,
TNNT2, EYA4, LMNA, SCN5A, ACTN2, LDB3, TCAP
